Organism: Sus scrofa
Source: Gene Ontology annotations
Aspect: biological process
Evidence codes: IEA electronic annotation

Genes annotated directly (3):
- IRF5 (interferon regulatory factor 5): involved in, IEA
- TREM2 (triggering receptor expressed on myeloid cells 2): involved in, IEA
- RELA (RELA proto-oncogene, NF-kB subunit): involved in, IEA

GO term: cellular response to peptidoglycan
Any process that results in a change in state or activity of a cell (in terms of movement, secretion, enzyme production, gene expression, etc.) as a result of a peptidoglycan stimulus. Peptidoglycan is a bacterial cell wall macromolecule.
Identifier: GO:0071224
Parent terms: is a response to peptidoglycan; is a cellular response to molecule of bacterial origin; is a cellular response to nitrogen compound; is a cellular response to oxygen-containing compound
